Organism: Homo sapiens
Source: Enrichr library Rummagene signatures
Set type: gene sets mined from supplementary tables of open-access papers
Resource: https://rummagene.com/

Labelled down (88):
- EVL (Enah/Vasp-like)
- CRKL (CRK like proto-oncogene, adaptor protein)
- DNM2 (dynamin 2)
- EPRS1 (glutamyl-prolyl-tRNA synthetase 1)
- SMOX (spermine oxidase)
- MANEA (mannosidase endo-alpha)
- SNN (stannin)
- ABHD17B (abhydrolase domain containing 17B, depalmitoylase)
- LFNG (LFNG O-fucosylpeptide 3-beta-N-acetylglucosaminyltransferase)
- NCF1 (neutrophil cytosolic factor 1)
- TAP2 (transporter 2, ATP binding cassette subfamily B member)
- NCF1B (neutrophil cytosolic factor 1B (pseudogene))
- SPRED1 (sprouty related EVH1 domain containing 1)
- HNRNPU (heterogeneous nuclear ribonucleoprotein U)
- CX3CR1 (C-X3-C motif chemokine receptor 1)
- GPAM (glycerol-3-phosphate acyltransferase, mitochondrial)
- DTX4 (deltex E3 ubiquitin ligase 4)
- ADAM15 (ADAM metallopeptidase domain 15)
- MPEG1 (macrophage expressed 1)
- DAZAP1 (DAZ associated protein 1)
- TLR6 (toll like receptor 6)
- TAB1 (TGF-beta activated kinase 1 (MAP3K7) binding protein 1)
- VPS52 (VPS52 subunit of GARP complex)
- POC1B-GALNT4 (POC1B-GALNT4 readthrough)
- LRRC47 (leucine rich repeat containing 47)
- FZD7 (frizzled class receptor 7)
- COG2 (component of oligomeric golgi complex 2)
- RASGRP3 (RAS guanyl releasing protein 3)
- NID2 (nidogen 2)
- PLP1 (proteolipid protein 1)
- CSNK1G2 (casein kinase 1 gamma 2)
- HK3 (hexokinase 3)
- NCF1C (neutrophil cytosolic factor 1C (pseudogene))
- SHB (SH2 domain containing adaptor protein B)
- PIGT (phosphatidylinositol glycan anchor biosynthesis class T)
- NOL6 (nucleolar protein 6)
- SLC25A13 (solute carrier family 25 member 13)
- EEF2K (eukaryotic elongation factor 2 kinase)
- PHF7 (PHD finger protein 7)
- DBT (dihydrolipoamide branched chain transacylase E2)
- LMAN1 (lectin, mannose binding 1)
- GALNT4 (polypeptide N-acetylgalactosaminyltransferase 4)
- NT5DC1 (5'-nucleotidase domain containing 1)
- SEMA6D (semaphorin 6D)
- RAB8B (RAB8B, member RAS oncogene family)
- AP3M2 (adaptor related protein complex 3 subunit mu 2)
- GGTA1 (glycoprotein alpha-galactosyltransferase 1 (inactive))
- PIK3AP1 (phosphoinositide-3-kinase adaptor protein 1)
- TWSG1 (twisted gastrulation BMP signaling modulator 1)
- C1RL (complement C1r subcomponent like)
- CARS1 (cysteinyl-tRNA synthetase 1)
- SELPLG (selectin P ligand)
- TMEM64 (transmembrane protein 64)
- CSF1R (colony stimulating factor 1 receptor)
- BPNT2 (3'(2'), 5'-bisphosphate nucleotidase 2)
- ADTRP (androgen dependent TFPI regulating protein)
- SMO (smoothened, frizzled class receptor)
- TGFB1 (transforming growth factor beta 1)
- GPR155 (G protein-coupled receptor 155)
- ENG (endoglin)
- XYLT2 (xylosyltransferase 2)
- B3GLCT (beta 3-glucosyltransferase)
- TMEM106B (transmembrane protein 106B)
- KCNK12 (potassium two pore domain channel subfamily K member 12)
- SNX14 (sorting nexin 14)
- EMC1 (ER membrane protein complex subunit 1)
- ABCD1 (ATP binding cassette subfamily D member 1)
- RASSF2 (Ras association domain family member 2)
- CYTH4 (cytohesin 4)
- TLR7 (toll like receptor 7)
- RP2 (RP2 activator of ARL3 GTPase)
- AGPAT3 (1-acylglycerol-3-phosphate O-acyltransferase 3)
- NCOA5 (nuclear receptor coactivator 5)
- SPARC (secreted protein acidic and cysteine rich)
- SIRPA (signal regulatory protein alpha)
- PPP1R3B (protein phosphatase 1 regulatory subunit 3B)
- HNRNPL (heterogeneous nuclear ribonucleoprotein L)
- ATG14 (autophagy related 14)
- SCAMP5 (secretory carrier membrane protein 5)
- SMARCAL1 (SNF2 related chromatin remodeling annealing helicase 1)
- ZBTB25 (zinc finger and BTB domain containing 25)
- ACSS1 (acyl-CoA synthetase short chain family member 1)
- RAB3IL1 (RAB3A interacting protein like 1)
- CLSTN1 (calsyntenin 1)
- ZDHHC5 (zDHHC palmitoyltransferase 5)
- GOLM1 (golgi membrane protein 1)
- CFH (complement factor H)
- FAM110A (family with sequence similarity 110 member A)

Gene list: PMC7115095-12974 2020 1774 MOESM10 ESM.xlsx-STEM Down M-Gene Name
Study: PMC7115095
